Structure: intestine (part 3 of 4)
Species: Mus musculus
Database: Alliance of Genome Resources curated wild-type expression
Identifier: EMAPA:32874
Synonyms: bowel
Parent terms: part of alimentary system; part of gut
Child terms with annotated genes: large intestine (2487); small intestine (2737); intestine mesenchyme (154); intestine epithelium (410); crypt of lieberkuhn (90); intestine mucosa (248); intestine muscularis (41); intestine wall (420); intestine vascular element (8)
Aspect: anatomical structure
Further genes annotated only to more specific terms: 2631

Genes expressed here, continued:
- Lama3: (TS22, RNA in situ) PMID:8081888; (TS22, immunohistochemistry) PMID:8081888; 2 more
- Lama5: (TS20, immunohistochemistry) PMID:12921739
- Lamb3: (TS22, immunohistochemistry) PMID:8081888; (TS22, RNA in situ) PMID:8081888; 3 more
- Lamc1: (TS22, RNA in situ) PMID:14681479; (TS22, RNA in situ) PMID:7882992
- Lamc2: (TS22, RNA in situ) PMID:8081888; (TS28, RNA in situ) PMID:8081888; 2 more
- Lancl1: (TS22, RNA in situ) PMID:14681479
- Lap3 (leucine aminopeptidase 3): (TS22, RNA in situ) PMID:14681479
- Lars1: (TS22, RNA in situ) PMID:14681479
- Lasp1: (TS28, northern) PMID:9511759
- Lbr: (TS28, northern) PMID:18621876
- Lcat: (TS28, RT-PCR) PMID:15939374
- Lclat1: (TS28, RT-PCR) PMID:17675553
- Ldb1: (TS23, RNA in situ) PMID:10431247; (TS24, RNA in situ) PMID:15226823
- Ldb2: (TS23, RNA in situ) PMID:10431247
- Ldb3 (LIM domain binding 3): (TS22, RNA in situ) PMID:14681479
- Ldha: (TS22, RNA in situ) PMID:14681479
- Ldhc (lactate dehydrogenase C): (TS22, RNA in situ) PMID:14681479
- Ldlr: (TS28, RT-PCR) PMID:15265030
- Leng8: (TS24, RNA in situ) PMID:15226823
- Lepr (leptin receptor): (TS24, RNA in situ) PMID:10711499
- Lgals9: (TS21, RNA in situ) PMID:9153289; (TS28, RT-PCR) PMID:9038233
- Lgr4: (TS24, RT-PCR) PMID:29859889; (TS24, RT-PCR) PMID:24680895; 1 more
- Lgr5 (leucine rich repeat containing G protein coupled receptor 5): (TS24, RT-PCR) PMID:24680895; (TS24, RT-PCR) PMID:29859889; 2 more
- Lhfpl1: (TS28, RT-PCR) PMID:26964900
- Lhfpl2: (TS28, RT-PCR) PMID:26964900
- Lhfpl4: (TS28, RT-PCR) PMID:26964900
- Lhfpl5: (TS28, RT-PCR) PMID:26964900
- Lhfpl6: (TS28, RT-PCR) PMID:26964900
- Lhx4: (TS22, RNA in situ) PMID:14681479
- Lhx6: (TS22, RNA in situ) PMID:14681479
- Lif: (TS28, RNase protection) PMID:7689430; (TS27, RNase protection) PMID:7689430; 1 more
- Lig1: (TS22, RNA in situ) PMID:14681479
- Limk2: (TS28, immunohistochemistry) PMID:16399995; (TS28, western) PMID:16399995
- Lims1: (TS24, RNA in situ) PMID:12651156
- Lims2: (TS24, RNA in situ) PMID:12651156
- Lipa: (TS28, northern) PMID:8725147; (TS24, immunohistochemistry) PMID:8725147
- Lipg: (TS22, RNA in situ) PMID:14681479
- Litaf: (TS24, RNA in situ) PMID:15226823
- Lix1: (TS22, RNA in situ) PMID:14681479
- Llgl1: (TS22, RNA in situ) PMID:14681479
- Lmf1: (TS20, RNA in situ) PMID:25302068; (TS23, RNA in situ) PMID:25302068
- Lmo1: (TS22, RNA in situ) PMID:14681479; (TS28, RT-PCR) PMID:2052354
- Lmo2: (TS22, RNA in situ) PMID:14681479
- Lmo7: (TS19, RNA in situ) PMID:19035355
- Lmod1 (leiomodin 1 (smooth muscle)): (TS28, RT-PCR) PMID:22157009
- Lox: (TS22, RNA in situ) PMID:14681479
- Lpar1: (TS28, northern) PMID:11313151
- Lpar3: (TS28, northern) PMID:11313151
- Lpcat3 (lysophosphatidylcholine acyltransferase 3): (TS26, RT-PCR) PMID:25898003; (TS26, western) PMID:25898003; 3 more
- Lpcat4 (lysophosphatidylcholine acyltransferase 4): (TS22, RNA in situ) PMID:14681479
- Lpl: (TS22, RNA in situ) PMID:14681479
- Lpp: (TS20, knock-in reporter) PMID:19111675
- Lrig1: (TS22, RNA in situ) PMID:14681479
- Lrp4: (TS26, RT-PCR) PMID:30352686
- Lrp5: (TS22, RNA in situ) PMID:14681479; (TS22, RNA in situ) PMID:17953485
- Lrp6: (TS28, RT-PCR) PMID:15265030; (TS22, RNA in situ) PMID:14681479
- Lrrc3: (TS22, RNA in situ) PMID:14681479
- Lrrc49: (TS24, RNA in situ) PMID:15226823
- Lsamp: (TS22, RNA in situ) PMID:14681479
- Lsp1: (TS21, RNA in situ) PMID:7706408; (TS24, RNA in situ) PMID:7706408; 1 more
- Lsr: (TS28, RT-PCR) PMID:15265030
- Lss: (TS22, RNA in situ) PMID:14681479
- Lta: (TS25, RT-PCR) PMID:11805150
- Lta4h (leukotriene A4 hydrolase): (TS22, RNA in situ) PMID:14681479
- Ltb: (TS25, RT-PCR) PMID:11805150
- Ltf: (TS25, RT-PCR) PMID:26057579
- Ly6e: (TS28, RT-PCR) PMID:28679758
- Lyve1: (TS21, immunohistochemistry) PMID:17576138; (TS22, immunohistochemistry) PMID:17576138; 4 more
- Lyz1 (lysozyme 1): (TS24, RT-PCR) PMID:24680895
- Mab21l1: (TS23, RNA in situ) PMID:16632597
- Macrod2: (TS26, RT-PCR) PMID:17586838
- Macroh2a1: (TS22, RNA in situ) PMID:14681479
- Mad2l2: (TS28, western) PMID:23463509; (TS28, RT-PCR) PMID:24356953
- Maf: (TS27, northern) PMID:12381733
- Mafb: (TS28, northern) PMID:9256349
- Maff: (TS28, RT-PCR) PMID:10409670
- Mafg: (TS22, RNA in situ) PMID:14681479; (TS28, RT-PCR) PMID:10409670
- Mafk: (TS28, RT-PCR) PMID:10409670
- Maged1: (TS28, RT-PCR) PMID:12204258; (TS26, RT-PCR) PMID:12204258; 2 more
- Mageh1: (TS22, RNA in situ) PMID:14681479
- Magoh: (TS28, RT-PCR) PMID:16009965; (TS24, RT-PCR) PMID:16009965; 1 more
- Majin: (TS28, RT-PCR) PMID:34326397
- Malat1: (TS26, RT-PCR) PMID:35874829; (TS28, RNA in situ) PMID:22718948
- Man1a: (TS22, RNA in situ) PMID:14681479; (TS28, northern) PMID:17121831
- Man1a2: (TS28, northern) PMID:17121831; (TS22, RNA in situ) PMID:14681479
- Man1c1: (TS28, northern) PMID:17121831
- Man2b1: (TS22, RNA in situ) PMID:14681479
- Manba: (TS22, RNA in situ) PMID:14681479
- Mansc1: (TS22, RNA in situ) PMID:14681479
- Maoa: (TS22, RNA in situ) PMID:14681479
- Maob: (TS22, RNA in situ) PMID:14681479
- Map2k1: (TS22, RNA in situ) PMID:14681479
- Map2k2 (mitogen-activated protein kinase kinase 2): (TS22, RNA in situ) PMID:14681479
- Map2k3: (TS22, RNA in situ) PMID:14681479
- Map2k4: (TS22, RNA in situ) PMID:14681479
- Map2k6: (TS22, RNA in situ) PMID:14681479
- Map2k7: (TS20, RNA in situ) PMID:9405446
- Map3k12: (TS22, RNA in situ) PMID:14681479
- Map3k14: (TS22, RNA in situ) PMID:14681479
- Map3k2: (TS22, RNA in situ) PMID:14681479
- Map3k5: (TS25, immunohistochemistry) PMID:9367868; (TS22, RNA in situ) PMID:14681479
- Map4k1: (TS28, northern) PMID:9003777
- Map4k3: (TS22, RNA in situ) PMID:14681479
- Map7: (TS26, RNA in situ) PMID:9745708; (TS24, RNA in situ) PMID:9745708
- Mapk1: (TS22, RNA in situ) PMID:14681479
- Mapk10: (TS23, RNA in situ) PMID:16632597
- Mapk3: (TS22, RNA in situ) PMID:14681479
- Mapk6: (TS28, northern) PMID:10657254; (TS22, RNA in situ) PMID:14681479
- Mapk8ip2: (TS22, RNA in situ) PMID:14681479
- Mapkbp1 (mitogen-activated protein kinase binding protein 1): (TS22, RNA in situ) PMID:14681479
- Mapt: (TS23, RNA in situ) PMID:16632597
- Marcksl1: (TS22, RNA in situ) PMID:14681479
- Mars1: (TS22, RNA in situ) PMID:14681479
- Matk: (TS28, RNase protection) PMID:8197166
- Mau2: (TS22, RNA in situ) PMID:14681479
- Max: (TS27, RT-PCR) PMID:10229200; (TS28, RT-PCR) PMID:10229200
- Mbnl1: (TS24, RNA in situ) PMID:12915312
- Mbnl2: (TS24, RNA in situ) PMID:12915312
- Mbnl3: (TS24, RNA in situ) PMID:12915312
- Mboat1: (TS22, RNA in situ) PMID:14681479
- Mboat7: (TS22, RNA in situ) PMID:14681479
- Mccc1: (TS22, RNA in situ) PMID:14681479
- Mcm10: (TS28, RT-PCR) PMID:21693137
- Mcm5: (TS22, RNA in situ) PMID:14681479
- Mcm7: (TS22, RNA in situ) PMID:14681479
- Mcoln1: (TS27, RNA in situ) PMID:25521295
- Mcoln3: (TS27, RNA in situ) PMID:25521295
- Mdh1: (TS22, RNA in situ) PMID:14681479
- Mdh2: (TS22, RNA in situ) PMID:17626619; (TS22, RNA in situ) PMID:14681479
- Mdk: (TS23, RT-PCR) PMID:15060137; (TS21, RT-PCR) PMID:15060137; 6 more
- Mdm2: (TS28, RT-PCR) PMID:8660994
- Me1: (TS27, RT-PCR) PMID:22154759; (TS25, RT-PCR) PMID:22154759; 1 more
- Me2: (TS22, RNA in situ) PMID:14681479
- Mecom: (TS28, northern) PMID:1893871; (TS22, RNA in situ) PMID:14681479
- Mecp2: (TS22, RNA in situ) PMID:14681479
- Med14: (TS22, RNA in situ) PMID:14681479
- Med15: (TS27, RT-PCR) PMID:39379383; (TS28, RT-PCR) PMID:39379383; 1 more
- Mef2c: (TS22, RNA in situ) PMID:14681479
- Meis2: (TS22, RNA in situ) PMID:14681479
- Melk: (TS22, RNA in situ) PMID:14681479
- Memo1: (TS22, RNA in situ) PMID:14681479
- Men1: (TS28, northern) PMID:9824159
- Mep1a: (TS23, northern) PMID:11267665; (TS28, RNA in situ) PMID:11267665; 5 more
- Mep1b: (TS24, RNA in situ) PMID:11267665; (TS27, northern) PMID:11267665; 3 more
- Met: (TS21, RNA in situ) PMID:28758209
- Mettl14: (TS26, western) PMID:35874829; (TS26, RT-PCR) PMID:35874829
- Mettl3 (methyltransferase 3, N6-adenosine-methyltransferase complex catalytic subunit): (TS26, RT-PCR) PMID:35874829; (TS26, western) PMID:35874829
- Mfge8: (TS28, RT-PCR) PMID:15951990
- Mfng: (TS22, RNA in situ) PMID:14681479
- Mfsd11 (major facilitator superfamily domain containing 11): (TS28, RT-PCR) PMID:27272503
- Mgam: (TS22, RNA in situ) PMID:14681479
- Mgam2-ps: (TS22, RNA in situ) PMID:14681479
- Mgat2: (TS22, RNA in situ) PMID:14681479
- Mgat4a: (TS22, RNA in situ) PMID:14681479
- Mgll: (TS22, RNA in situ) PMID:14681479
- Mgp: (TS22, RNA in situ) PMID:14681479
- Mgst1: (TS22, RNA in situ) PMID:14681479
- Mgst3: (TS22, RNA in situ) PMID:14681479
- Mid2 (midline 2): (TS22, RNA in situ) PMID:14681479
- Mif: (TS22, RNA in situ) PMID:14681479
- Mir130a: (TS20, RNA in situ) PMID:27471470
- Mir130b: (TS20, RNA in situ) PMID:27471470
- Mir208a: (TS21, northern) PMID:19726871; (TS24, northern) PMID:19726871
- Mir214: (TS28, RT-PCR) PMID:20534588
- Mir223hg: (TS28, RT-PCR) PMID:29716997
- Mir9-2hg: (TS28, RT-PCR) PMID:29716997
- Mis18a: (TS22, RNA in situ) PMID:14681479
- Mki67: (TS25, immunohistochemistry) PMID:21220053; (TS22, RNA in situ) PMID:14681479
- Mkln1: (TS22, RNA in situ) PMID:17049906
- Mllt11 (myeloid/lymphoid or mixed-lineage leukemia; translocated to, 11): (TS23, RNA in situ) PMID:16632597
- Mlx: (TS22, RNA in situ) PMID:10918583
- Mlxipl: (TS22, RNA in situ) PMID:14681479
- Mmp15: (TS22, RNA in situ) PMID:14681479
- Mmrn1: (TS28, RT-PCR) PMID:14996434; (TS27, RT-PCR) PMID:14996434
- Mmrn2 (multimerin 2): (TS28, RT-PCR) PMID:14996434; (TS27, RT-PCR) PMID:14996434
- Mogat2: (TS26, RT-PCR) PMID:25535286
- Morf4l1: (TS24, northern) PMID:15923606; (TS26, northern) PMID:15923606; 2 more
- Morf4l2: (TS26, northern) PMID:15923606; (TS24, northern) PMID:15923606
- Mpp1: (TS24, RNA in situ) PMID:17584769
- Mrc1: (TS23, immunohistochemistry) PMID:9560474
- Mrpl22: (TS28, RT-PCR) PMID:32376682
- Mrpl3: (TS28, RT-PCR) PMID:32376682
- Mrpl40: (TS28, RT-PCR) PMID:14614146
- Mrpl44: (TS28, RT-PCR) PMID:32376682
- Mrps18c: (TS28, RT-PCR) PMID:32376682
- Mrps22: (TS28, RT-PCR) PMID:32376682
- Msmo1: (TS22, RNA in situ) PMID:14681479
- Mst1r: (TS24, RNase protection) PMID:8545120; (TS21, RNase protection) PMID:8545120; 1 more
- Msto1: (TS22, RNA in situ) PMID:14681479
- mt-Co3: (TS24, RNA in situ) PMID:15226823
- Mt1: (TS28, northern) PMID:16682017; (TS28, northern) PMID:16652366; 5 more
- Mt2: (TS23, RT-PCR) PMID:15060137; (TS25, RT-PCR) PMID:15060137
- Mtap: (TS22, RNA in situ) PMID:14681479
- Mtcl3: (TS22, RNA in situ) PMID:14681479
- Mthfd1: (TS22, RNA in situ) PMID:14681479
- Mthfd1l: (TS22, RNA in situ) PMID:14681479
- Mthfd2: (TS22, RNA in situ) PMID:14681479
- Mtmr1: (TS22, RNA in situ) PMID:14681479
- Mtmr7 (myotubularin related protein 7): (TS22, RNA in situ) PMID:14681479
- Mtpn: (TS22, RNA in situ) PMID:14681479
- Mttp: (TS27, northern) PMID:17983586; (TS22, RNA in situ) PMID:10744773; 2 more
- Mtus1: (TS22, RT-PCR) PMID:24288149
- Muc1: (TS25, RT-PCR) PMID:26057579
- Muc2: (TS25, RT-PCR) PMID:15809042; (TS24, RT-PCR) PMID:24680895
- Mvk: (TS22, RNA in situ) PMID:14681479
- Mxi1: (TS28, RNase protection) PMID:15467743; (TS28, RT-PCR) PMID:15467743; 1 more
- Myb: (TS22, RNA in situ) PMID:14681479; (TS20, northern) PMID:10523863
- Mybbp1a: (TS22, RNA in situ) PMID:14681479
- Myc: (TS28, RT-PCR) PMID:10229200; (TS24, RNA in situ) PMID:2031852; 3 more
- Mycn: (TS24, RNA in situ) PMID:15226823
- Myh11: (TS19, RT-PCR) PMID:29196262; (TS26, RT-PCR) PMID:15331365; 2 more
- Mylip (myosin regulatory light chain interacting protein): (TS22, RNA in situ) PMID:14681479
- Myo1a: (TS25, western) PMID:9933937
- Myocd: (TS25, RT-PCR) PMID:26057579; (TS26, RT-PCR) PMID:15331365; 2 more
- Myod1: (TS22, RNA in situ) PMID:14681479
- Myom1: (TS22, RNA in situ) PMID:14681479
- Naca: (TS28, RT-PCR) PMID:25313962
- Nampt: (TS22, RNA in situ) PMID:14681479
- Nans: (TS22, RNA in situ) PMID:14681479
- Nars1 (asparaginyl-tRNA synthetase 1): (TS22, RNA in situ) PMID:14681479
- Nat1 (N-acetyl transferase 1): (TS19, immunohistochemistry) PMID:9839355
- Nat2: (TS19, immunohistochemistry) PMID:9839355
- Nat8l (N-acetyltransferase 8-like): (TS28, RT-PCR) PMID:21454531
- Ncam2: (TS22, RNA in situ) PMID:14681479
- Ncf1: (TS22, RNA in situ) PMID:14681479
- Ncoa2: (TS28, RT-PCR) PMID:19043588
- Ncoa6: (TS27, RNA in situ) PMID:10681503; (TS22, RNA in situ) PMID:14681479; 1 more
- Ncor1: (TS22, RNA in situ) PMID:14681479
- Nde1: (TS28, northern) PMID:11163258
- Ndn: (TS22, RNA in situ) PMID:14681479
- Ndrg1: (TS28, RT-PCR) PMID:25664690
- Ndrg2: (TS22, RNA in situ) PMID:14681479
- Ndufa10: (TS22, RNA in situ) PMID:14681479
- Ndufa12: (TS22, RNA in situ) PMID:14681479
- Ndufa13: (TS22, RNA in situ) PMID:14681479
- Ndufa2: (TS22, RNA in situ) PMID:14681479
- Ndufa6: (TS22, RNA in situ) PMID:14681479
- Ndufa9: (TS22, RNA in situ) PMID:14681479
- Ndufab1: (TS22, RNA in situ) PMID:14681479
- Ndufb10: (TS22, RNA in situ) PMID:14681479
- Ndufb9: (TS22, RNA in situ) PMID:14681479
- Ndufs1: (TS22, RNA in situ) PMID:14681479
- Ndufs2: (TS22, RNA in situ) PMID:14681479
- Ndufs3: (TS22, RNA in situ) PMID:14681479
- Ndufs7: (TS22, RNA in situ) PMID:14681479
- Neat1: (TS28, RT-PCR) PMID:22718948; (TS28, RT-PCR) PMID:21444682; 3 more
- Nefm: (TS18, immunohistochemistry) PMID:8730812
- Negr1: (TS22, RNA in situ) PMID:14681479
- Nek3 (NIMA (never in mitosis gene a)-related expressed kinase 3): (TS28, northern) PMID:10393247
- Nek6: (TS22, RNA in situ) PMID:14681479; (TS28, northern) PMID:10964517
- Nek7: (TS22, RNA in situ) PMID:14681479; (TS28, northern) PMID:10964517
- Neo1: (TS22, RNA in situ) PMID:14681479
- Neu1: (TS22, RNA in situ) PMID:14681479
- Neurog3: (TS22, RNA in situ) PMID:14681479; (TS25, RT-PCR) PMID:12702762
- Nf1: (TS28, northern) PMID:8314000
- Nf2: (TS22, RNA in situ) PMID:14681479; (TS21, RNA in situ) PMID:8930405; 5 more
- Nfe2l2: (TS28, RNA in situ) PMID:8943040; (TS28, northern) PMID:8943040; 1 more
- Nfia: (TS22, RNA in situ) PMID:14681479
- Nfix: (TS22, RNA in situ) PMID:14681479
- Nfkb1: (TS22, RNA in situ) PMID:14681479
- Nfrkb (nuclear factor related to kappa B binding protein): (TS22, RNA in situ) PMID:14681479
- Nfs1: (TS22, RNA in situ) PMID:14681479
- Ngfr: (TS22, RNA in situ) PMID:14681479
- Nid1: (TS21, northern) PMID:12243745
- Nid2: (TS21, northern) PMID:12243745
- Nkain4: (TS22, RNA in situ) PMID:14681479
- Nkx2-1: (TS28, RT-PCR) PMID:24939938; (TS20, RT-PCR) PMID:24939938; 1 more
- Nkx2-4: (TS22, RNA in situ) PMID:14681479
- Nlk: (TS28, northern) PMID:9448268
- Nlrp4f: (TS28, RT-PCR) PMID:31575650
- Nlrp9b: (TS28, western) PMID:26411641; (TS28, RT-PCR) PMID:26411641
- Nme1: (TS21, RNA in situ) PMID:16082520; (TS23, RNA in situ) PMID:12383506; 3 more
- Nme2: (TS26, RNA in situ) PMID:16082520; (TS22, RNA in situ) PMID:14681479; 2 more
- Nme3: (TS26, RNA in situ) PMID:16082520; (TS23, RNA in situ) PMID:12383506; 2 more
- Nme4: (TS26, RNA in situ) PMID:16082520; (TS23, RNA in situ) PMID:12383506; 2 more
- Nme6: (TS22, RNA in situ) PMID:14681479
- Nme7: (TS22, RNA in situ) PMID:14681479
- Nnat: (TS28, northern) PMID:7556909
- Noc2l: (TS28, RT-PCR) PMID:16322561
- Nono: (TS28, RT-PCR) PMID:22718948
- Nop56: (TS24, RNA in situ) PMID:15226823
- Nos1: (TS22, RNA in situ) PMID:14681479; (TS23, immunohistochemistry) PMID:19235728; 1 more
- Nos2: (TS26, RT-PCR) PMID:19109197; (TS22, RT-PCR) PMID:19109197
- Nos3: (TS22, RNA in situ) PMID:14681479
- Notch1: (TS28, RNase protection) PMID:1425352; (TS23, western) PMID:28263185; 1 more
- Notch3: (TS22, RNA in situ) PMID:14681479
- Npepps: (TS22, RNA in situ) PMID:14681479
- Npnt: (TS25, northern) PMID:19944102
- Npr1: (TS22, RNA in situ) PMID:14681479
- Npr2: (TS22, RNA in situ) PMID:14681479
- Nr0b2: (TS18, RT-PCR) PMID:16971476; (TS25, RT-PCR) PMID:16971476; 2 more
- Nr1d1: (TS25, RT-PCR) PMID:16971476; (TS21, RT-PCR) PMID:16971476; 2 more
- Nr1d2: (TS21, RT-PCR) PMID:16971476; (TS18, RT-PCR) PMID:16971476; 3 more
- Nr1h2: (TS21, RT-PCR) PMID:16971476; (TS23, RT-PCR) PMID:16971476; 2 more
- Nr1h3 (nuclear receptor subfamily 1, group H, member 3): (TS18, RT-PCR) PMID:16971476; (TS25, RT-PCR) PMID:16971476; 2 more
- Nr1h4: (TS23, RT-PCR) PMID:16971476; (TS18, RT-PCR) PMID:16971476; 2 more
- Nr1i2: (TS26, RNA in situ) PMID:9489701; (TS18, RT-PCR) PMID:16971476; 4 more
- Nr1i3: (TS25, RT-PCR) PMID:16971476; (TS28, RT-PCR) PMID:16971476
- Nr2c1: (TS25, RT-PCR) PMID:16971476; (TS21, RT-PCR) PMID:16971476; 3 more
- Nr2e3: (TS25, RT-PCR) PMID:16971476; (TS23, RT-PCR) PMID:16971476; 1 more
- Nr2f1: (TS23, RT-PCR) PMID:16971476; (TS25, RT-PCR) PMID:16971476; 4 more
- Nr2f1os: (TS20, RT-PCR) PMID:27585883
- Nr2f2: (TS21, RT-PCR) PMID:16971476; (TS18, RT-PCR) PMID:16971476; 3 more
- Nr2f6: (TS22, RNA in situ) PMID:14681479
- Nr3c1: (TS21, RT-PCR) PMID:16971476; (TS18, RT-PCR) PMID:16971476; 2 more
- Nr3c2: (TS23, RT-PCR) PMID:16971476; (TS25, RT-PCR) PMID:16971476; 2 more
- Nr4a1: (TS23, RT-PCR) PMID:16971476; (TS18, RT-PCR) PMID:16971476; 2 more
- Nr5a2: (TS23, RNA in situ) PMID:16003771; (TS23, RT-PCR) PMID:16971476; 6 more
- Nr6a1: (TS21, RT-PCR) PMID:16971476; (TS23, RT-PCR) PMID:16971476; 2 more
- Nrcam: (TS22, RNA in situ) PMID:14681479
- Nrg1: (TS22, RNA in situ) PMID:8095334; (TS19, RT-PCR) PMID:29196262; 1 more
- Nrip1: (TS22, RNA in situ) PMID:14681479
- Nrn1: (TS28, RT-PCR) PMID:18265009
- Nrn1l: (TS28, RT-PCR) PMID:18265009
- Nsf: (TS22, RNA in situ) PMID:14681479
- Nsg2: (TS23, RNA in situ) PMID:16632597
- Nsmce3: (TS28, northern) PMID:14593116
- Nt5c2: (TS22, RNA in situ) PMID:14681479
- Ntan1: (TS22, RNA in situ) PMID:14681479
- Ntf3: (TS22, RNA in situ) PMID:14681479
- Ntm: (TS22, RNA in situ) PMID:14681479
- Ntrk3 (neurotrophic tyrosine kinase, receptor, type 3): (TS25, RNA in situ) PMID:8223273; (TS22, RNA in situ) PMID:14681479
- Nts: (TS24, RT-PCR) PMID:24680895
- Nudc: (TS22, RNA in situ) PMID:14681479
- Nudt2: (TS22, RNA in situ) PMID:14681479
- Nudt21: (TS22, RNA in situ) PMID:14681479
- Nudt5: (TS22, RNA in situ) PMID:14681479
- Nuf2: (TS22, RNA in situ) PMID:14681479
- Numbl: (TS28, northern) PMID:9169836
- Nusap1: (TS28, RT-PCR) PMID:20807801
- Nxf1: (TS28, RT-PCR) PMID:23675524
- Nxf2: (TS28, RT-PCR) PMID:11566096
- Nxf7: (TS28, RT-PCR) PMID:11566096
- Oas1g: (TS28, RT-PCR) PMID:7930758; (TS26, RT-PCR) PMID:7930758; 2 more
- Oat: (TS22, RNA in situ) PMID:14681479
- Ocln (occludin): (TS22, RNA in situ) PMID:14681479
- Odc1: (TS22, RNA in situ) PMID:14681479
- Ogdh: (TS22, RNA in situ) PMID:14681479; (TS22, RNA in situ) PMID:17626619
- Ogt: (TS22, RNA in situ) PMID:14681479
- Olfm4: (TS27, RT-PCR) PMID:14962908; (TS24, RT-PCR) PMID:24680895; 3 more
- Onecut1: (TS25, RT-PCR) PMID:12702762
- Os9: (TS22, RNA in situ) PMID:14681479
- Otc: (TS25, immunohistochemistry) PMID:12649734; (TS23, immunohistochemistry) PMID:12649734
- Otp: (TS22, RNA in situ) PMID:14681479
- Otx2: (TS28, RT-PCR) PMID:15703187
- P3h4: (TS22, RNA in situ) PMID:14681479
- P4ha1: (TS27, RT-PCR) PMID:41999892; (TS28, RT-PCR) PMID:41999892
- P4ha2 (procollagen-proline, 2-oxoglutarate 4-dioxygenase (proline 4-hydroxylase), alpha II polypeptide): (TS27, RT-PCR) PMID:41999892; (TS28, RT-PCR) PMID:41999892; 1 more
- P4ha3: (TS28, RT-PCR) PMID:41999892; (TS27, RT-PCR) PMID:41999892; 1 more
- Pafah1b2: (TS22, RNA in situ) PMID:14681479
- Pafah2: (TS22, RNA in situ) PMID:14681479
- Pak1: (TS22, RNA in situ) PMID:14681479
- Pak3: (TS24, RNA in situ) PMID:15226823
- Pak4: (TS22, RNA in situ) PMID:14681479
- Pam16: (TS23, immunohistochemistry) PMID:12704206; (TS22, immunohistochemistry) PMID:12704206; 2 more
- Pank1: (TS22, RNA in situ) PMID:14681479
- Papola: (TS22, RNA in situ) PMID:14681479
- Papss1: (TS22, RNA in situ) PMID:14681479
- Parp14: (TS20, RNA in situ) PMID:18069692
- Parp9: (TS20, RNA in situ) PMID:18069692; (TS22, RNA in situ) PMID:18069692
- Parva: (TS22, RNA in situ) PMID:14681479
- Parvb: (TS22, RNA in situ) PMID:14681479
- Patz1: (TS22, RNA in situ) PMID:14681479
- Pax4: (TS25, RT-PCR) PMID:16971476
- Pax6: (TS28, RT-PCR) PMID:15703187
- Pax7: (TS22, RNA in situ) PMID:14681479; (TS22, RNA in situ) PMID:17953485
- Paxbp1: (TS22, RNA in situ) PMID:14681479
- Pbk: (TS22, RNA in situ) PMID:14681479
- Pbx1: (TS28, RT-PCR) PMID:11335119
- Pbx2 (pre B cell leukemia homeobox 2): (TS28, RT-PCR) PMID:11335119
- Pbx3: (TS28, RT-PCR) PMID:11335119
- Pcbp3: (TS22, RNA in situ) PMID:14681479
- Pcdh17 (protocadherin 17): (TS22, RNA in situ) PMID:14681479
- Pcdh18: (TS28, northern) PMID:11716507
- Pcdha: (TS22, RNA in situ) PMID:14681479
- Pcdha1: (TS23, RNA in situ) PMID:16632597
- Pcdha9: (TS19, immunohistochemistry) PMID:29477871; (TS18, immunohistochemistry) PMID:29477871; 3 more
- Pcdhg: (TS22, RNA in situ) PMID:14681479
- Pck2: (TS22, RNA in situ) PMID:14681479
- Pcp4: (TS22, RNA in situ) PMID:14681479
- Pcsk1: (TS22, RNA in situ) PMID:14681479
- Pcsk1n: (TS22, RNA in situ) PMID:14681479
- Pcsk5: (TS23, RNA in situ) PMID:16354705; (TS22, RNA in situ) PMID:16354705; 1 more
- Pcsk9: (TS23, RNA in situ) PMID:12552133
- Pctp: (TS27, RNase protection) PMID:8645232; (TS28, RNase protection) PMID:8645232
- Pcx (pyruvate carboxylase): (TS22, RNA in situ) PMID:14681479
- Pcyt2: (TS22, RNA in situ) PMID:14681479
- Pdcd10 (programmed cell death 10): (TS22, RNA in situ) PMID:16455310
- Pde1a: (TS22, RNA in situ) PMID:14681479
- Pde1b: (TS22, RNA in situ) PMID:14681479; (TS22, RNA in situ) PMID:17953485
- Pde2a: (TS22, RNA in situ) PMID:14681479
- Pde3a: (TS22, RNA in situ) PMID:14681479
- Pde3b: (TS22, RNA in situ) PMID:14681479
- Pde4b: (TS22, RNA in situ) PMID:14681479
- Pde4d: (TS22, RNA in situ) PMID:14681479
- Pde4dip: (TS22, RNA in situ) PMID:14681479
- Pde5a: (TS22, RNA in situ) PMID:14681479
- Pde6d: (TS22, RNA in situ) PMID:14681479
- Pde7a: (TS22, RNA in situ) PMID:14681479
- Pde8b (phosphodiesterase 8B): (TS22, RNA in situ) PMID:14681479
- Pde9a: (TS22, RNA in situ) PMID:14681479
- Pdgfa (platelet derived growth factor, alpha): (TS25, knock-in reporter) PMID:25166724; (TS22, knock-in reporter) PMID:25166724
- Pdgfc: (TS20, RNA in situ) PMID:10960785
- Pdgfra: (TS22, RNA in situ) PMID:14681479; (TS27, RT-PCR) PMID:30654933
- Pdha1: (TS22, RNA in situ) PMID:14681479
- Pdhb: (TS22, RNA in situ) PMID:14681479
- Pdk1: (TS22, RNA in situ) PMID:14681479
- Pdk3 (pyruvate dehydrogenase kinase, isoenzyme 3): (TS22, RNA in situ) PMID:14681479
- Pdk4: (TS28, RT-PCR) PMID:22154759; (TS27, RT-PCR) PMID:22154759; 1 more
- Pdlim5: (TS23, immunohistochemistry) PMID:16549780
- Pdpn: (TS25, immunohistochemistry) PMID:17576138
- Pds5a: (TS22, RNA in situ) PMID:14681479
- Pdx1: (TS21, RNA in situ) PMID:12972592; (TS25, RT-PCR) PMID:12702762; 1 more
- Pecam1: (TS26, northern) PMID:9683559; (TS28, immunohistochemistry) PMID:17360568
- Penk (preproenkephalin): (TS22, RNA in situ) PMID:14681479
- Per2: (TS22, RNA in situ) PMID:14681479
- Pex14: (TS22, RNA in situ) PMID:14681479
- Pfkfb2: (TS22, RNA in situ) PMID:14681479
- Pfkfb3: (TS22, RNA in situ) PMID:14681479
- Pfkl: (TS22, RNA in situ) PMID:17626619; (TS22, RNA in situ) PMID:14681479
- Pfkm: (TS22, RNA in situ) PMID:17626619
- Pfkp (phosphofructokinase, platelet): (TS22, RNA in situ) PMID:17626619; (TS22, RNA in situ) PMID:14681479
- Pgam1: (TS22, RNA in situ) PMID:14681479; (TS22, RNA in situ) PMID:17626619
- Pgam2 (phosphoglycerate mutase 2): (TS22, RNA in situ) PMID:17626619; (TS22, RNA in situ) PMID:14681479
- Pgd: (TS22, RNA in situ) PMID:14681479
- Pgk1: (TS23, western) PMID:18228199; (TS28, western) PMID:18228199; 2 more
- Pgrmc1: (TS22, RNA in situ) PMID:14681479
- Phc1: (TS22, RNA in situ) PMID:14681479; (TS28, western) PMID:9571155
- Phf14: (TS28, northern) PMID:22730381
- Phf2: (TS22, RNA in situ) PMID:14681479
- Phf6: (TS28, northern) PMID:17698420
- Phgdh: (TS22, RNA in situ) PMID:14681479
- Phlda2: (TS22, northern) PMID:10594239
- Phlda3: (TS22, northern) PMID:10594239
- Phox2a: (TS23, RNA in situ) PMID:16632597; (TS22, RNA in situ) PMID:14681479
- Phox2b: (TS22, RNA in situ) PMID:14681479; (TS23, RT-PCR) PMID:29196262; 3 more
- Phpt1: (TS22, immunohistochemistry) PMID:19396692
- Phyh: (TS22, RNA in situ) PMID:14681479
- Pigk: (TS22, RNA in situ) PMID:14681479
- Pigo: (TS22, RNA in situ) PMID:14681479
- Pigs: (TS22, RNA in situ) PMID:14681479
- Pip4k2a: (TS22, RNA in situ) PMID:14681479
- Pip5k1a: (TS22, RNA in situ) PMID:14681479
- Pisd: (TS22, RNA in situ) PMID:14681479
- Pitx1: (TS22, RNA in situ) PMID:14681479; (TS28, northern) PMID:8675014; 1 more
- Pitx2: (TS20, RNA in situ) PMID:21550054; (TS21, RNA in situ) PMID:10585561; 3 more
- Pkd1 (polycystin 1, transient receptor potential channel interacting): (TS20, RNA in situ) PMID:10781953
- Pkd2: (TS20, RNA in situ) PMID:10781953
- Pkia: (TS22, RNA in situ) PMID:14681479
- Pklr: (TS22, RNA in situ) PMID:17626619; (TS22, RNA in situ) PMID:14681479
- Pkm (pyruvate kinase, muscle): (TS22, RNA in situ) PMID:17626619; (TS22, RNA in situ) PMID:14681479
- Pla2g12a: (TS22, RNA in situ) PMID:14681479
- Pla2g2f: (TS22, RNA in situ) PMID:14681479
- Pla2g3: (TS22, RNA in situ) PMID:14681479
- Pla2g4a: (TS22, RNA in situ) PMID:14681479
- Pla2g4e: (TS22, RNA in situ) PMID:14681479
- Pla2g7: (TS22, RNA in situ) PMID:14681479
- Plac1: (TS23, RT-PCR) PMID:24014101
- Plagl2: (TS23, northern) PMID:17983586; (TS26, northern) PMID:17983586; 4 more
- Plau (plasminogen activator, urokinase): (TS26, immunohistochemistry) PMID:23340304
- Plcb1: (TS22, RNA in situ) PMID:14681479
- Plcb3: (TS22, RNA in situ) PMID:14681479
- Plcb4: (TS22, RNA in situ) PMID:14681479
- Plcd1 (phospholipase C, delta 1): (TS22, RNA in situ) PMID:14681479
- Plcd3: (TS22, RNA in situ) PMID:14681479
- Plcg1: (TS22, RNA in situ) PMID:14681479
- Plcg2: (TS22, RNA in situ) PMID:14681479
- Plch1: (TS24, RNA in situ) PMID:15226823
- Plcl2: (TS22, RNA in situ) PMID:14681479
- Pld1: (TS22, RNA in situ) PMID:14681479
- Pld2 (phospholipase D2): (TS22, RNA in situ) PMID:14681479
- Plp1 (proteolipid protein (myelin) 1): (TS28, RT-PCR) PMID:9253653; (TS21, immunohistochemistry) PMID:15139298; 1 more
- Plpp2: (TS22, RNA in situ) PMID:14681479
- Plxna1 (plexin A1): (TS22, RNA in situ) PMID:15661641
- Plxna2: (TS22, RNA in situ) PMID:15661641
- Plxna3: (TS22, RNA in situ) PMID:15661641; (TS22, RNA in situ) PMID:14681479
- Plxna4: (TS22, RNA in situ) PMID:15661641
- Plxnb1: (TS22, RNA in situ) PMID:14681479; (TS22, RNA in situ) PMID:15661641
- Plxnb2 (plexin B2): (TS22, RNA in situ) PMID:14681479; (TS22, RNA in situ) PMID:15661641
- Plxnd1: (TS23, RNA in situ) PMID:25839327
- Pmel: (TS22, RNA in situ) PMID:14681479
- Pmm2: (TS22, RNA in situ) PMID:14681479
- Pmp22: (TS28, RNA in situ) PMID:8847735
- Pnck: (TS22, RNA in situ) PMID:17953485; (TS22, RNA in situ) PMID:14681479
- Pnisr: (TS24, RNA in situ) PMID:15226823
- Pnliprp1: (TS22, RNA in situ) PMID:14681479
- Pnn (pinin): (TS24, immunohistochemistry) PMID:16427813; (TS22, immunohistochemistry) PMID:16427813; 3 more
- Pno1: (TS27, RNA in situ) PMID:23029399; (TS28, RNA in situ) PMID:23029399; 1 more
- Pnp: (TS22, RNA in situ) PMID:14681479
- Pnp2: (TS22, RNA in situ) PMID:14681479
- Pnpla1: (TS26, RT-PCR) PMID:28369476
- Pnpo (pyridoxine 5'-phosphate oxidase): (TS22, RNA in situ) PMID:14681479
- Pnrc1: (TS22, RNA in situ) PMID:14681479
- Podxl: (TS22, RNA in situ) PMID:14681479
- Podxl2: (TS22, RNA in situ) PMID:15953540
- Pof1b: (TS28, RT-PCR) PMID:17123869
- Pofut2: (TS22, RNA in situ) PMID:14681479; (TS28, RT-PCR) PMID:20637190
- Poglut2: (TS28, RT-PCR) PMID:11167020
- Pola2: (TS22, RNA in situ) PMID:14681479
- Pold1: (TS22, RNA in situ) PMID:14681479
- Pold3: (TS22, RNA in situ) PMID:14681479
- Polr1a: (TS22, RNA in situ) PMID:14681479
- Polr1b: (TS22, RNA in situ) PMID:14681479
- Polr1d (polymerase (RNA) I polypeptide D): (TS22, RNA in situ) PMID:14681479
- Polr2b: (TS22, RNA in situ) PMID:14681479
- Polr2h: (TS22, RNA in situ) PMID:14681479
- Polr2j: (TS22, RNA in situ) PMID:14681479
- Polr2l: (TS22, RNA in situ) PMID:14681479
- Polr3e: (TS22, RNA in situ) PMID:14681479
- Polr3h: (TS22, RNA in situ) PMID:14681479
- Popdc2: (TS28, RT-PCR) PMID:18189275
- Por: (TS22, RNA in situ) PMID:14681479
- Pou2f1: (TS28, RNase protection) PMID:8441632
- Pou3f1: (TS22, RNA in situ) PMID:14681479
- Pou3f3: (TS22, RNA in situ) PMID:14681479
- Pou5f1: (TS28, northern) PMID:12787504; (TS27, RT-PCR) PMID:18765667
- Ppa1: (TS22, RNA in situ) PMID:14681479
- Ppara: (TS18, RT-PCR) PMID:16971476; (TS27, RT-PCR) PMID:22154759; 7 more
- Ppard: (TS27, RT-PCR) PMID:22154759; (TS28, RT-PCR) PMID:22154759; 3 more
- Pparg (peroxisome proliferator activated receptor gamma): (TS21, RT-PCR) PMID:16971476; (TS28, RT-PCR) PMID:22154759; 8 more
- Ppat: (TS22, RNA in situ) PMID:14681479
- Ppcdc (phosphopantothenoylcysteine decarboxylase): (TS22, RNA in situ) PMID:14681479
- Ppip5k1: (TS24, RNA in situ) PMID:15226823
- Ppm1b: (TS28, western) PMID:17499977
- Ppox: (TS22, RNA in situ) PMID:14681479
- Ppp1r14a: (TS25, immunohistochemistry) PMID:19437030
- Ppp1r14b: (TS22, immunohistochemistry) PMID:15083373; (TS22, RNA in situ) PMID:8670283
- Ppp1r1a: (TS23, immunohistochemistry) PMID:10960791; (TS28, immunohistochemistry) PMID:10960791; 3 more
- Ppp2ca: (TS22, RNA in situ) PMID:14681479; (TS28, western) PMID:17499977
- Ppp2r1a: (TS22, RNA in situ) PMID:14681479
- Ppp2r5c: (TS27, RT-PCR) PMID:16309881; (TS28, RT-PCR) PMID:16309881
- Ppt1: (TS22, RNA in situ) PMID:14681479
- Pptc7: (TS26, western) PMID:40025034
- Pqbp1: (TS28, western) PMID:16190883; (TS26, western) PMID:16190883
- Prap1: (TS25, RT-PCR) PMID:15060137; (TS23, RT-PCR) PMID:15060137
- Prc1: (TS22, RNA in situ) PMID:14681479
- Prdm14: (TS28, RT-PCR) PMID:19043588
- Prdx1: (TS22, RNA in situ) PMID:14681479
- Prdx2: (TS22, RNA in situ) PMID:14681479
- Prdx3: (TS22, RNA in situ) PMID:14681479
- Prdx6: (TS22, RNA in situ) PMID:14681479
- Prdx6b: (TS22, RNA in situ) PMID:14681479
- Prelid2: (TS21, RNA in situ) PMID:19847657
- Prim1: (TS22, RNA in situ) PMID:14681479
- Prim2: (TS22, RNA in situ) PMID:14681479
- Prkaca (protein kinase, cAMP dependent, catalytic, alpha): (TS22, RNA in situ) PMID:14681479
- Prkag2: (TS22, RNA in situ) PMID:14681479
- Prkar1b: (TS22, RNA in situ) PMID:14681479
- Prkar2a: (TS24, RNA in situ) PMID:15226823
- Prkca: (TS22, RNA in situ) PMID:14681479
- Prkci: (TS20, RNA in situ) PMID:16931174; (TS23, RNA in situ) PMID:15322187; 2 more
- Prkcz: (TS20, RNA in situ) PMID:16931174; (TS24, RNA in situ) PMID:16931174; 2 more
- Prkd1: (TS22, RNA in situ) PMID:16377259
- Prkd2: (TS26, RNA in situ) PMID:16377259; (TS22, RNA in situ) PMID:16377259
- Prkd3: (TS26, RNA in situ) PMID:16377259
- Prmt2: (TS22, RNA in situ) PMID:14681479
- Prnd: (TS28, immunohistochemistry) PMID:32895288
